Organism: Rattus norvegicus
Source: Reactome, Enrichment Map gene sets
Note: members projected from human orthologs

Genes (217):
Adrm1, Akt1, Akt2, Amer1, Ap2a1, Ap2a2, Ap2b1, Ap2m1, Ap2s1, Apc, Arrb2, Axin1, Axin2, Bcl9, Bcl9l, Btrc, Calm3, Camk2a, Cav1, Cby1, Cdc73, Chd8, Clta, Cltb, Cltc,
Crebbp, Csnk1a1, Csnk1e, Csnk2a1, Csnk2a2, Csnk2b, Ctbp1, Ctbp2, Ctnnb1, Ctnnbip1, Cul1, Cul3, Daam1, Dact1, Dkk2, Dkk4, Dvl1, Dvl2, Dvl3, Ep300, Frat1, Frat2, Fzd1, Fzd2, Fzd3,
Fzd4, Fzd5, Fzd6, Fzd7, Fzd8, Gnao1, Gnat2, Gnb1, Gnb2, Gnb3, Gnb4, Gnb5, Gng10-ps1, Gng11, Gng12, Gng3, Gng4, Gng5, Gng7, Gng8, Gngt1, Gsk3b, Hdac1, Hecw1, Kat5,
Klhl12, Kras, Kremen1, Kremen2, Lef1, Leo1, Lgr5, Lgr6, Lrp5, Lrp6, Map3k7, Nfatc1, Nlk, Pard6a, Pde6a, Pde6b, Pde6g, Pfn1, Pip5k1b, Ppp2ca, Ppp2cb, Ppp2r1a, Ppp2r1b, Ppp2r5a, Ppp2r5b,
Ppp2r5c, Ppp2r5d, Ppp2r5e, Ppp3ca, Ppp3cb, Ppp3r1, Prickle1, Prkca, Prkcb, Prkcg, Psma1, Psma2, Psma3, Psma4, Psma5, Psma6, Psma7, Psmb1, Psmb2, Psmb3, Psmb4, Psmb5, Psmb6, Psmb6l1, Psmb7,
Psmc1, Psmc2, Psmc3, Psmc4, Psmc5, Psmc6, Psmd1, Psmd11, Psmd12, Psmd13, Psmd14, Psmd2, Psmd3, Psmd6, Psmd7, Psmd8, Pygo1, Pygo2, Rac1, Rac2, Rbx1, Rhoa, Rnf146, Rnf43, Ror1,
Ror2, Rps27a, Rspo1, Rspo2, Rspo3, Rspo4, Ruvbl1, Ryk, Skp1, Smarca4, Smurf1, Smurf2, Snx3, Sost, Sox13, Sox17, Sox2, Sox3, Sox4, Sox6, Sox7, Sox9, Tcf7, Tcf7l1, Tcf7l2,
Tert, Tle1, Tle2, Tle3, Tle4, Tmed5, Tnks, Tnks2, Trrap, Ubb, Ubbl1, Ubc, Usp34, Usp8, Vps26a, Vps29, Vps35, Wls, Wnt1, Wnt10a, Wnt10b, Wnt11, Wnt16, Wnt2, Wnt2b,
Wnt3, Wnt3a, Wnt4, Wnt5a, Wnt5b, Wnt6, Wnt7a, Wnt7b, Wnt8a, Wnt8b, Wnt9a, Wnt9b, Xiap, Xpo1, Ywhaz, Znrf3, Zranb1

Pathway: Signaling by WNT
Identifier: R-RNO-195721.1
